beta-alanine transmembrane transporter activity
Xenopus tropicalis, Gene Ontology annotations

Enables the transfer of beta-alanine from one side of a membrane to the other. Beta-alanine is 3-aminopropanoic acid.

Identifier: GO:0001761
Parent terms: is a neutral L-amino acid transmembrane transporter activity; is a carboxylic acid transmembrane transporter activity
Aspect: molecular function
Evidence codes: IBA biological aspect of ancestor

Genes annotated directly (2):
- slc6a14 (solute carrier family 6 member 14, gene 1): enables, IBA
- slc6a14.2 (solute carrier family 6 member 14, gene 2): enables, IBA
